Organism: Homo sapiens
Source: ChEA3 tissue library, fibroblast
Content: genes co-expressed with the factor in samples of this tissue

Co-expressed genes (300):
GLB1L3, PLPP2, ZNF273, UQCRHL, FGD2, AQP6, RP5-859M6.1, RP11-804M7.1, CACNG8, NKAP, ASRGL1, IDO2, KIAA2012, ZNF8, ZNF738, AC013474.4, AL049794.1, KIF6, GFRAL, CEP112, RP11-364B6.2, SLC35E3, AC011380.8, NPIPB4, ATCAY,
ARHGAP44, DPEP1, ZNF726, GGA1, TP53AIP1, SPIB, PPP1R13L, ZNF714, ZNF969P, ICAM4, KMT5AP1, BP-21201H5.1, RBM34, FER1L4, MBD6, HNRNPA1L3, GPRC5C, ZNF556, RBPJL, SPAAR, C17orf75, PLCXD1, HNRNPA3P14, DPF1, ZNF788P,
ZNF850, RASGRP3, TBXA2R, NPM1P27, SLC52A1, FAM161A, MATN4, KCNE1, RP11-32B5.1, DNAJC5B, KCNA7, CHAF1B, MPV17L, CCDC150, SLC25A45, FANCD2, NPM1P22, AC073065.3, ZNF544, STAG3L5P, H2BC5, DDX27, AP005901.1, ZNF383, FKRP,
ZNG1C, RP5-1100H13.3, C5AR2, PLEKHG4B, TRIM36, MCF2L, MTND2P12, A1BG, NPM1P31, BNIP3P28, SSTR2, RPL23AP15, ZNF493, MYO19, BHMT, EIF4A1P5, RCSD1, GTPBP3, PSIP1, RPS4XP6, NASP, RDH13, DPPA4, SMYD4, SPIRE2,
TPD52, RPL5P12, TCOF1, IBA57, RRP7BP, PPARGC1B, CNN2P7, LAT, HSPB9, SYTL1, RP3-401D24.1, MARCHF2, ICAM2, LRAT, RP11-312J18.5, ZNF713, RP11-84H6.1, PTGR2, EEF1A1P13, RP11-7D5.2, MPPED2, ARSG, SCIMP, KNOP1, DNAAF1,
CCM2L, H1-4, CHMP4BP1, ZFP91-CNTF, ZNF813, RPL21P108, AC083873.4, CCDC200, AC025750.7, CTD-2347I17.1, SLC4A1, RPL23AP2, TTL, RP11-274B21.12, CATSPERG, ARHGAP8, LLGL2, SYNE2, ATXN3, RP11-506B6.7, NEDD9, SCTR, HINFP, CBX3P1, H2BP2,
SACK1F, CTC-281F24.2, VDAC1P5, HNRNPA1P35, RAB3IP, AL354828.1, RP11-648O15.1, ZNF844, HMGB1P11, AFG3L1P, ACBD7, RPS3AP52, PKMP1, SLC25A33, SLC37A2, RP11-153M3.1, RIMS2, ING5, TUBD1, H1-2, RP11-260N14.1, PPIAP26, HSP90AA2P, NPM1P29, RPS3AP49,
ZNF506, CLMN, BPTF, RP11-193H5.2, SRSF12, HNRNPA3P6, HAMP, PHF20, H3C8, SLC16A10, IGSF6, FEM1A, RP13-198D9.4, DRAXIN, RPS6KA5, PLEKHM1P1, RPS10P28, IZUMO1, SYK, CFAP251, SRRM1, BRI3BP, DBP, ZNF431, ARK2C,
ELAVL1, H2AC18, RPL7AP6, FUT9, MUC21, CTD-2063L20.1, IRAK1BP1, AC002310.17, H2BC15, HNRNPA1P32, RPL29P25, SYNE4, RBM47, EIF2S3B, BCAS4, ANKS4B, SPN, BCL2L15, EGFL8, XRCC2, NANOG, GNG4, CAP1P2, RP11-300D11.3, MAP4K1,
EIF4BP5, AC136289.1, CFL1P3, ZNF169, HSP90AB7P, ELOVL7, TTYH1, CEP72, ZBTB35, EEF1A1P42, LRRD1, XRCC6P4, WDR62, TMEM266, CERS5, RAB11FIP4, TESMIN, C12orf43, ZNF620, CTD-2521M24.4, RPS6P25, PASK, H2BC8, SBK1, IPO5P1,
NMUR1, CRX, ZNF519, SYT12, MSH2, PHLPP1, RP3-347M6.2, ISLR2, ZNF43, CYP4F3, SPC24, CIITA, UBBP4, ZNF334, ARID3B, OXA1L, AC002069.5, RPAIN, RP11-390M11.1, PGAM5, SUMO2P17, FCAR, CCT5P1, NPM1P46, MAPKAPK5,
PRPF3, HNRNPA1P50, LRCH3, CLDN18, UBE2MP1, H1-3, CCDC27, SYCP2L, PAIP2B, CTD-2090I13.3, ZNF208, THUMPD1P1, FADS6, VDAC1P8, ADGRG2, RP11-820K3.2, CCT5P2, TPM3P8, DHODH, CHRNA5, CHEK2, FAM221A, CASP10, DAND5, NUFIP1P1

Transcription factor: ZNF331 (zinc finger protein 331)
